microRNA set: RNA Virus Infections
Species: Mus musculus
Database: miEAA, miRWalk Diseases mature

microRNAs (1):
mmu-miR-155-5p
